Organism: Xenopus laevis
Source: Alliance of Genome Resources disease annotations
Evidence codes: IEA electronic annotation

Associated genes (16):
- bdnf.L (brain-derived neurotrophic factor L homeolog): marker via orthology, IEA based on BDNF (Hsa)
- bdnf.S (brain-derived neurotrophic factor S homeolog): marker via orthology, IEA based on BDNF (Hsa)
- bmp4.L (bone morphogenetic protein 4 L homeolog): marker via orthology, IEA based on BMP4 (Hsa)
- bmp4.S (bone morphogenetic protein 4 S homeolog): marker via orthology, IEA based on BMP4 (Hsa)
- cntf.L (ciliary neurotrophic factor L homeolog): marker via orthology, IEA based on CNTF (Hsa)
- fga.L (fibrinogen alpha chain L homeolog): marker via orthology, IEA based on FGA (Hsa)
- fga.S (fibrinogen alpha chain S homeolog): marker via orthology, IEA based on FGA (Hsa)
- hgf.L (hepatocyte growth factor L homeolog): implicated via orthology, IEA based on HGF (Hsa)
- hgf.S (hepatocyte growth factor S homeolog): implicated via orthology, IEA based on HGF (Hsa)
- il1b.L (interleukin 1 beta L homeolog): implicated via orthology, IEA based on IL1B (Hsa)
- il1b.S (interleukin 1 beta S homeolog): implicated via orthology, IEA based on IL1B (Hsa)
- kera.L (keratocan L homeolog): marker via orthology, IEA based on KERA (Hsa)
- kera.S (keratocan S homeolog): marker via orthology, IEA based on KERA (Hsa)
- mmp2.S (matrix metallopeptidase 2 S homeolog): marker via orthology, IEA based on MMP2 (Hsa)
- vsx1.L (visual system homeobox 1 L homeolog): implicated via orthology, IEA based on VSX1 (Hsa)
- vsx1.S (visual system homeobox 1 S homeolog): implicated via orthology, IEA based on VSX1 (Hsa)

Disease: keratoconus
A corneal disease characterized by structural changes within the cornea causing it to thin and change, leading to a protruding conical shape.
Identifier: DOID:10126
Synonyms: conical cornea
Parent terms: is a corneal disease
